4-aminobutyric acid
Homo sapiens, DSigDB

Evidence: ChEMBL activity

Targets (1):
- EHMT2 (euchromatic histone lysine methyltransferase 2): Potency 2818.4 nM
